Curated Gene Ontology annotations of one organism
Evidence codes: ISS sequence or structural similarity

host cell plasma membrane (cellular component, GO:0020002)
- gag (Gag polyprotein): located in, ISS

virion membrane (cellular component, GO:0055036)
- gag: located in, ISS

Organism: Human immunodeficiency virus type 2 (ISOLATE NIH-Z)
